Phenotype: Interhypothalamic adhesion
Species: Homo sapiens
Database: Human Phenotype Ontology gene annotations
Description: An abnormal parenchymal band connecting the medial margins of the left and right hypothalami across the third ventricle.
Identifier: HP:0033105
Synonyms: Hypothalamic adhesion
Parent terms: is a Abnormal hypothalamus morphology

Genes with this phenotype in their diseases (1):
- CDH2 (cadherin 2): agenesis of corpus callosum, cardiac, ocular, and genital syndrome (OMIM:618929, 5/9)
